Relations of Homo sapiens DIAPH1 in curated interaction databases, through Pathway Commons

DIAPH1 interacts with ACLY (BioGRID) [PMID 35831314]; ACTB (BioGRID) [PMID 34079125]; ACTC1 (BioGRID) [PMID 30890647]; AGER (IntAct) [PMID 18922799]; AGR2 (BioGRID) [PMID 30575818]; AMOTL1 (HPRD) [PMID 16055720]; ANKFY1 (BioGRID) [PMID 34079125]; APBB1 (BioGRID) [PMID 16055720]; ARCN1 (BioGRID) [PMID 22863883]; ARID1A (HPRD) [PMID 16055720]; BAIAP2 (HPRD) [PMID 10814512]; BAP1 (BioGRID) [PMID 35446349]; BIRC3 (BioGRID) [PMID 30948266]; BRCA1 (BioGRID) [PMID 26831064]; BRD4 (BioGRID) [PMID 32416067]; C9orf78 (BioGRID) [PMID 35241646]; CAD (HPRD) [PMID 16055720]; CALU (IntAct/BioGRID) [PMID 30021884]; CCNF (BioGRID) [PMID 36114006]; CCNL2 (BioGRID) [PMID 26186194]; CDC16 (BioGRID) [PMID 35271311]; CDC42 (BioGRID) [PMID 31478661]; CDC5L (IntAct/BioGRID) [PMID 20467437, 31413325]; CDH1 (BioGRID) [PMID 35831314]; CENPA (BIND/BioGRID/HPRD) [PMID 15085137].
DIAPH1 interacts with CEP192 (IntAct/BioGRID) [PMID 26496610]; CERS2 (BioGRID) [PMID 33961781]; CFDP1 (HPRD) [PMID 16055720]; CFTR (IntAct) [PMID 31324722, 36012204]; CHTF18 (HPRD) [PMID 16055720]; CLIP1 (IntAct) [PMID 19114595]; COPB1 (BioGRID) [PMID 22863883]; COPZ1 (BioGRID) [PMID 22863883]; CPSF1 (HPRD) [PMID 16055720]; CPSF6 (HPRD) [PMID 16055720]; CSPG5 (BioGRID) [PMID 35271311]; CTDP1 (IntAct/BioGRID) [PMID 31240132]; DCAF7 (IntAct/BioGRID) [PMID 16887337, 27705803, 28514442, 33961781, 35016035]; DDX3X (HPRD) [PMID 16055720]; DHX30 (HPRD) [PMID 16055720]; DNAJB12 (BioGRID) [PMID 35271311]; DVL2 (BioGRID) [PMID 35831314]; EFTUD2 (BioGRID) [PMID 28515276]; EGFR (IntAct/BioGRID) [PMID 27956147]; EPRS1 (HPRD) [PMID 16055720]; ESR2 (BioGRID) [PMID 29509190]; FBXW8 (BioGRID) [PMID 31343991]; FHIP2A (IntAct) [PMID 34882091]; FN1 (IntAct/BioGRID) [PMID 19738201]; FOXO1 (BioGRID) [PMID 35271311].
DIAPH1 interacts with GAS7 (IntAct/BioGRID) [PMID 16055720]; GRB2 (IntAct/BioGRID) [PMID 21706016]; H2BC9 (IntAct/BioGRID) [PMID 30021884]; H3-7 (BioGRID) [PMID 30021884]; H3C13 (IntAct) [PMID 30021884]; H3C14 (IntAct) [PMID 30021884]; H3C15 (IntAct) [PMID 30021884]; HCK (IntAct) [PMID 19234535]; HDAC4 (BioGRID) [PMID 27684187]; HNRNPA3 (BioGRID) [PMID 35831314]; HNRNPK (BioGRID/HPRD) [PMID 16055720, 35831314]; HNRNPL (HPRD) [PMID 16055720]; HNRNPU (HPRD) [PMID 16055720]; HSPA4L (BioGRID) [PMID 22939629]; HSPA8 (IntAct/BioGRID) [PMID 29568061]; HYOU1 (HPRD) [PMID 14592989]; IL18 (BioGRID) [PMID 35831314]; ILF2 (BioGRID) [PMID 35831314]; ILF3 (BioGRID) [PMID 35831314]; IMMP2L (IntAct/BioGRID) [PMID 31617661]; IQGAP1 (IntAct/BioGRID) [PMID 17620407, 24639526, 35831314]; KIF5B (BioGRID) [PMID 22863883]; KLC1 (BioGRID) [PMID 22863883]; KLC4 (BioGRID) [PMID 22863883]; KRAS (BioGRID) [PMID 34079125].
DIAPH1 interacts with LMNA (BioGRID) [PMID 35831314]; LRP1 (IntAct/BioGRID) [PMID 26496610]; LRRK2 (IntAct) [PMID 24725412, 31046837]; MAP1LC3B (BioGRID) [PMID 33545068]; MAP2K1 (BioGRID) [PMID 35831314]; MAP2K2 (BioGRID) [PMID 35831314]; MED23 (IntAct/BioGRID) [PMID 25281560]; MRPS27 (BioGRID) [PMID 35831314]; MSN (BioGRID) [PMID 35831314]; MTOR (BioGRID) [PMID 26344197]; MYC (BioGRID) [PMID 29467282]; MYO1E (BioGRID) [PMID 22939629]; MYZAP (HPRD) [PMID 16055720]; NAE1 (BioGRID) [PMID 35831314]; NEDD4 (BioGRID/HPRD) [PMID 16055720]; NR2C2 (BioGRID) [PMID 30463901]; NSUN2 (BioGRID) [PMID 35831314]; NTRK1 (BioGRID) [PMID 25921289]; NUDT21 (HPRD) [PMID 16055720]; NUDT5 (BioGRID) [PMID 35831314]; PABPN1 (IntAct/BioGRID) [PMID 26496610]; PAX6 (HPRD) [PMID 12324464]; PDIA3 (BioGRID) [PMID 35831314]; PFN1 (BioGRID) [PMID 34079125]; PFN2 (IntAct/BioGRID) [PMID 28514442, 33961781].
DIAPH1 interacts with PHIP (BioGRID) [PMID 31753913]; PKD2 (BIND/IntAct/HPRD) [PMID 15123714, 18388856]; PLOD2 (BioGRID) [PMID 35831314]; PLXNB1 (IntAct/BioGRID) [PMID 26496610]; POLR2A (HPRD) [PMID 16055720]; POLR2B (HPRD) [PMID 16055720]; POLR2C (HPRD) [PMID 16055720]; POLR2E (HPRD) [PMID 16055720]; POLR2M (HPRD) [PMID 16055720]; POLR3A (HPRD) [PMID 16055720]; PPM1F (IntAct) [PMID 18230650]; PPP1CA (BioGRID) [PMID 29669786]; PPP4R3B (BioGRID) [PMID 22863883]; PRKDC (BioGRID) [PMID 35831314]; PRKN (BioGRID) [PMID 35256949]; PRPF40A (IntAct/BioGRID/HPRD) [PMID 15231748, 16055720]; PRPF8 (HPRD) [PMID 16055720]; PSMC3 (BioGRID) [PMID 26186194]; PSMD3 (BioGRID) [PMID 35831314]; PTK2 (BioGRID) [PMID 35831314]; PTPN23 (BioGRID) [PMID 22863883]; PTPRF (BioGRID) [PMID 25458010]; PUF60 (BioGRID) [PMID 35831314]; PXN (BioGRID) [PMID 35831314]; RAB34 (IntAct/BioGRID) [PMID 26496610].
DIAPH1 interacts with RAB35 (BioGRID) [PMID 34079125]; RAB40B (BioGRID) [PMID 33999101]; RAC1 (BioGRID/HPRD) [PMID 11590143, 31871319]; RAC3 (BioGRID) [PMID 31871319]; RAPGEF2 (HPRD) [PMID 16055720]; RHOA (IntAct/BioGRID/HPRD) [PMID 12773565, 16109481, 18218625, 31871319]; RHOB (IntAct/BioGRID) [PMID 18218625, 31871319, 34079125]; RHOC (BIND/IntAct/BioGRID/HPRD) [PMID 15864301, 18218625, 28514442, 31871319, 33961781]; RHOD (IntAct/BioGRID) [PMID 18218625, 26186194, 28514442, 31871319, 33961781]; RHOF (IntAct/BioGRID) [PMID 18218625, 31871319]; RHOG (BioGRID) [PMID 31871319]; RIGI (BioGRID) [PMID 32513696]; RNF113A (BioGRID) [PMID 35819319]; RNF20 (BioGRID) [PMID 35831314]; ROCK1 (BioGRID) [PMID 35831314]; RPAP2 (HPRD) [PMID 16055720]; RPAP3 (HPRD) [PMID 16055720]; RPS3A (HPRD) [PMID 16055720]; RRM1 (BioGRID) [PMID 35831314]; RUFY1 (BioGRID) [PMID 36282215]; SKI (BioGRID) [PMID 25670202]; SLC16A3 (IntAct/BioGRID) [PMID 26496610]; SMARCC1 (HPRD) [PMID 16055720]; SNW1 (IntAct/BioGRID) [PMID 20467437, 35831314]; SOWAHB (BioGRID) [PMID 33961781].
DIAPH1 interacts with SOWAHC (IntAct/BioGRID) [PMID 26496610, 35271311]; SRGAP2 (BioGRID) [PMID 19041431]; SRSF7 (HPRD) [PMID 16055720]; STIP1 (BioGRID) [PMID 33239621]; TCERG1 (BIND/BioGRID) [PMID 16055720]; TES (BioGRID) [PMID 28378594]; THRAP3 (HPRD) [PMID 16055720]; TIPARP (BioGRID) [PMID 35439318]; TLN2 (BioGRID) [PMID 26344197]; TRDN (HPRD) [PMID 12065429]; TRIM25 (BioGRID) [PMID 29117863]; TRIM67 (BioGRID) [PMID 36215168]; TTC4 (BioGRID) [PMID 26344197]; TUT7 (IntAct/BioGRID) [PMID 26496610]; TXN (BioGRID) [PMID 35831314]; UBA6 (BioGRID) [PMID 26344197]; UBE2M (BioGRID) [PMID 28581483]; UBL7 (BioGRID) [PMID 26344197]; UNC45A (BioGRID) [PMID 35831314]; UPF1 (BioGRID) [PMID 26344197, 35831314]; URI1 (HPRD) [PMID 16055720]; VCAM1 (IntAct/BioGRID) [PMID 19738201, 22623428]; VIRMA (BioGRID) [PMID 29507755]; WARS1 (BioGRID) [PMID 35831314]; WASL (BioGRID) [PMID 35831314].
DIAPH1 interacts with WBP2 (HPRD) [PMID 16055720]; WBP4 (IntAct/BioGRID) [PMID 16055720]; WDR5 (BioGRID) [PMID 33022573]; WWOX (BioGRID) [PMID 24550385]; XPO6 (BioGRID) [PMID 14592989]; XRCC5 (BioGRID) [PMID 35831314]; XRCC6 (BioGRID) [PMID 35831314]; YBX1 (HPRD) [PMID 16055720]; YWHAB (BIND) [PMID 15883043]; YWHAE (BIND) [PMID 15883043]; YWHAG (BIND) [PMID 15883043]; YWHAQ (BIND) [PMID 15883043]; ZDHHC5 (IntAct) [PMID 31402609]; ZNF143 (BioGRID) [PMID 35831314]; ZNF284 (BioGRID) [PMID 33961781]; ZRANB1 (BioGRID) [PMID 35944360].
DIAPH1 is in a complex with DVL2 (CORUM) [PMID 24639526]; IQGAP1 (CORUM) [PMID 24639526]; LGR4 (CORUM) [PMID 24639526]; MAP2K1 (CORUM) [PMID 24639526]; MAP2K2 (CORUM) [PMID 24639526]; PTK2 (CORUM) [PMID 24639526]; PXN (CORUM) [PMID 24639526]; RSPO3 (CORUM) [PMID 24639526]; WASL (CORUM) [PMID 24639526].